Organism: Drosophila melanogaster
Source: Gene Ontology annotations
Aspect: molecular function
Evidence codes: IBA biological aspect of ancestor; IEA electronic annotation

Genes annotated directly (2):
- Atg3 (Autophagy-related 3): enables, IEA
- Atg10 (Autophagy-related 10): enables, IEA; IBA

Further genes annotated to more specific terms (204):
APC10 ari-1 ari-2 Atg12 Atg5 ben bon Bre1 Bruce Cbl cerv CG10254 CG10761 CG10862 CG10916 CG11360 CG11414 CG12099 CG12362 CG12477 CG1317 CG13344 CG13442 CG13481 CG13605
CG13994 CG14435 CG14646 CG14739 CG14983 CG15141 CG15286 CG15814 CG16781 CG17019 CG17030 CG17329 CG17717 CG17721 CG17991 CG2218 CG2574 CG2617 CG2681 CG2924 CG2991 CG31642 CG31807 CG31835 CG32369
CG32847 CG33144 CG33552 CG3356 CG34308 CG34375 CG3473 CG3526 CG3894 CG40045 CG4080 CG42299 CG42300 CG4238 CG42585 CG43058 CG4325 CG44271 CG4502 CG5087 CG5334 CG5347 CG5440 CG5555 CG5823
CG6179 CG6923 CG7220 CG7326 CG7376 CG7656 CG7694 CG7747 CG8141 CG8188 CG8419 CG9014 CG9855 Cnot4 ctrip dah dgrn Diap1 Diap2 dnr1 dor dx eff elfless elgi
Fancl gol gzl Hakai HDAC4 Hecw HERC2 Herc4 hiw HUWE1 hyd I-3 Iru Kaz Kcmf1 Kpc1 lmgA Ltn1 LUBEL lwr mdlc mei-P26 mib1 mib2 Mkrn1
Mrgn1 msl-2 Mul1 mura mus302 narya Nedd4 nenya neur Neurl4 nopo Nse1 Nup358 park Pex10 Pex12 Pex2 Pits Pli poe POSH Prp19 qjt Rabex-5 Rchy1
Rnf11 Rnf146 RNF220 Roc1a Roc1b Roc2 roq SCCRO SCCRO3 SCCRO4 Sce sina sinah sip3 Smurf snama snky sordd1 sordd2 Sou sr stc STUB1 Su(dx) Su(var)2-10
Taf1 tey tn tna Topors Traf6 Trc8 Trim9 Ubc10 Ubc2 Ubc4 Ubc6 Ubc7 Ubc84D Ubc87F UbcE2H UbcE2M Ube3a Ube4A Ube4B Ubr1 Ubr3 Ufc1 Ufd4 Ufl1
vih vilya Vps11 Wdr24

GO term: ubiquitin-like protein transferase activity
Catalysis of the transfer of a ubiquitin-like from one protein to another via the reaction X-ULP + Y = Y-ULP + X, where both X-ULP and Y-ULP are covalent linkages. ULP represents a ubiquitin-like protein.
Identifier: GO:0019787
Synonyms: small conjugating protein transferase activity
Parent terms: is a aminoacyltransferase activity; is a catalytic activity, acting on a protein
Child terms with annotated genes: ubiquitin-protein transferase activity (183); Atg12 transferase activity (1); NEDD8 transferase activity (8); SUMO transferase activity (14); ubiquitin-like protein conjugating enzyme activity (32); ubiquitin-like protein ligase activity (166); UFM1 transferase activity (2)
